Organism: Homo sapiens
Source: Harmonizome dataset COMPARTMENTS Curated Protein Localization Evidence Scores
Set type: cellular component
Association: protein-cellular component associations by integrating evidence from manual literature curation
Measurement: association by literature curation

Genes (137):
- CABP4 (calcium binding protein 4)
- NEFL (neurofilament light chain)
- NEFH (neurofilament heavy chain)
- SNAP25 (synaptosome associated protein 25)
- DLGAP2 (DLG associated protein 2)
- PARD3 (par-3 family cell polarity regulator)
- RAB5A (RAB5A, member RAS oncogene family)
- AAK1 (AP2 associated kinase 1)
- ROBO2 (roundabout guidance receptor 2)
- ERMN (ermin)
- SPOCK1 (SPARC (osteonectin), cwcv and kazal like domains proteoglycan 1)
- INA (internexin neuronal intermediate filament protein alpha)
- GPER1 (G protein-coupled estrogen receptor 1)
- NCMAP (non-compact myelin associated protein)
- GRIK3 (glutamate ionotropic receptor kainate type subunit 3)
- CNTNAP2 (contactin associated protein 2)
- NEFM (neurofilament medium chain)
- SIRT2 (sirtuin 2)
- DAB2IP (DAB2 interacting protein)
- LRRK2 (leucine rich repeat kinase 2)
- MYOC (myocilin)
- CRHBP (corticotropin releasing hormone binding protein)
- PACSIN1 (protein kinase C and casein kinase substrate in neurons 1)
- FKBP4 (FKBP prolyl isomerase 4)
- GPM6A (glycoprotein M6A)
- DLG4 (discs large MAGUK scaffold protein 4)
- SCN8A (sodium voltage-gated channel alpha subunit 8)
- SCN1B (sodium voltage-gated channel beta subunit 1)
- SPTBN1 (spectrin beta, non-erythrocytic 1)
- BIN1 (bridging integrator 1)
- GHRH (growth hormone releasing hormone)
- KCNQ3 (potassium voltage-gated channel subfamily Q member 3)
- KCNQ2 (potassium voltage-gated channel subfamily Q member 2)
- CAD (carbamoyl-phosphate synthetase 2, aspartate transcarbamylase, and dihydroorotase)
- EPB41L3 (erythrocyte membrane protein band 4.1 like 3)
- UNC13B (unc-13 homolog B)
- SCN2A (sodium voltage-gated channel alpha subunit 2)
- DIXDC1 (DIX domain containing 1)
- KCNA1 (potassium voltage-gated channel subfamily A member 1)
- CNTN2 (contactin 2)
- GRIN1 (glutamate ionotropic receptor NMDA type subunit 1)
- COBL (cordon-bleu WH2 repeat protein)
- KCNAB2 (potassium voltage-gated channel subfamily A regulatory beta subunit 2)
- TBC1D24 (TBC1 domain family member 24)
- LDLRAP1 (low density lipoprotein receptor adaptor protein 1)
- CNTNAP1 (contactin associated protein 1)
- NFASC (neurofascin)
- NRXN1 (neurexin 1)
- SPTBN4 (spectrin beta, non-erythrocytic 4)
- KCNA2 (potassium voltage-gated channel subfamily A member 2)
- ANK3 (ankyrin 3)
- RAB3A (RAB3A, member RAS oncogene family)
- NRCAM (neuronal cell adhesion molecule)
- OPRD1 (opioid receptor delta 1)
- TRPV2 (transient receptor potential cation channel subfamily V member 2)
- CHRM3 (cholinergic receptor muscarinic 3)
- CDH1 (cadherin 1)
- GRIA1 (glutamate ionotropic receptor AMPA type subunit 1)
- UCN3 (urocortin 3)
- AP3D1 (adaptor related protein complex 3 subunit delta 1)
- GOT1 (glutamic-oxaloacetic transaminase 1)
- SLC1A2 (solute carrier family 1 member 2)
- CALCA (calcitonin related polypeptide alpha)
- PRSS12 (serine protease 12)
- PRKCZ (protein kinase C zeta)
- PTPRN2 (protein tyrosine phosphatase receptor type N2)
- ILK (integrin linked kinase)
- L1CAM (L1 cell adhesion molecule)
- SNCA (synuclein alpha)
- SLC9A6 (solute carrier family 9 member A6)
- NPFF (neuropeptide FF-amide peptide precursor)
- MAG (myelin associated glycoprotein)
- TNFRSF1B (TNF receptor superfamily member 1B)
- CLDN5 (claudin 5)
- ROBO1 (roundabout guidance receptor 1)
- HCN4 (hyperpolarization activated cyclic nucleotide gated potassium channel 4)
- UCN (urocortin)
- SEPTIN5 (septin 5)
- SEPTIN6 (septin 6)
- LMTK1 (lemur tail kinase 1)
- NTRK2 (neurotrophic receptor tyrosine kinase 2)
- TANC1 (tetratricopeptide repeat, ankyrin repeat and coiled-coil containing 1)
- KCNC4 (potassium voltage-gated channel subfamily C member 4)
- CCK (cholecystokinin)
- PTCH1 (patched 1)
- SNCG (synuclein gamma)
- SNCB (synuclein beta)
- P2RX3 (purinergic receptor P2X 3)
- P2RX2 (purinergic receptor P2X 2)
- P2RX4 (purinergic receptor P2X 4)
- DRD4 (dopamine receptor D4)
- DRD2 (dopamine receptor D2)
- MBP (myelin basic protein)
- EEA1 (early endosome antigen 1)
- ITGA2 (integrin subunit alpha 2)
- SLC32A1 (solute carrier family 32 member 1)
- PRPH (peripherin)
- TH (tyrosine hydroxylase)
- DAG1 (dystroglycan 1)
- SLC18A2 (solute carrier family 18 member A2)
- ADRA2C (adrenoceptor alpha 2C)
- CNGB1 (cyclic nucleotide gated channel subunit beta 1)
- BOC (BOC cell adhesion associated, oncogene regulated)
- NDEL1 (nudE neurodevelopment protein 1 like 1)
- PFN2 (profilin 2)
- SCN1A (sodium voltage-gated channel alpha subunit 1)
- GLUL (glutamate-ammonia ligase)
- NRP1 (neuropilin 1)
- EPHA4 (EPH receptor A4)
- CAMK2D (calcium/calmodulin dependent protein kinase II delta)
- ADORA1 (adenosine A1 receptor)
- RGS10 (regulator of G protein signaling 10)
- GRIK4 (glutamate ionotropic receptor kainate type subunit 4)
- GRIK5 (glutamate ionotropic receptor kainate type subunit 5)
- OPHN1 (oligophrenin 1)
- GRM4 (glutamate metabotropic receptor 4)
- ANK1 (ankyrin 1)
- ADCYAP1 (adenylate cyclase activating polypeptide 1)
- MYO1D (myosin ID)
- NMU (neuromedin U)
- OXT (oxytocin/neurophysin I prepropeptide)
- TPX2 (TPX2 microtubule nucleation factor)
- CRH (corticotropin releasing hormone)
- ATP6V0D1 (ATPase H+ transporting V0 subunit d1)
- DLG1 (discs large MAGUK scaffold protein 1)
- APC (APC regulator of Wnt signaling pathway)
- AURKA (aurora kinase A)
- KCNC3 (potassium voltage-gated channel subfamily C member 3)
- CDH8 (cadherin 8)
- DLG2 (discs large MAGUK scaffold protein 2)
- SHTN1 (shootin 1)
- CHRM1 (cholinergic receptor muscarinic 1)
- KCNJ11 (potassium inwardly rectifying channel subfamily J member 11)
- AQP1 (aquaporin 1 (Colton blood group))
- MAPK8IP1 (mitogen-activated protein kinase 8 interacting protein 1)
- MAPK8IP3 (mitogen-activated protein kinase 8 interacting protein 3)
- KCNIP3 (potassium voltage-gated channel interacting protein 3)

Gene set: axon part
A part of an axon, a cell projection of a neuron. (Gene Ontology, GO_0033267)
